Organism: Pseudomonas aeruginosa PAO1
Source: Gene Ontology annotations
Aspect: biological process
Evidence codes: IBA biological aspect of ancestor; IEA electronic annotation

Genes annotated directly (4):
- ureG (urease accessory protein UreG): involved in, IEA
- ureC (urease subunit alpha): involved in, IBA; IEA
- ureB (urease subunit beta): involved in, IEA; IBA
- ureA (urease subunit gamma): involved in, IEA

GO term: urea catabolic process
The chemical reactions and pathways resulting in the breakdown of urea, the water soluble compound O=C-(NH2)2.
Identifier: GO:0043419
Synonyms: urea breakdown; urea catabolism; urea decomposition; urea degradation
Parent terms: is a urea metabolic process; is a small molecule catabolic process
